Organism: Homo sapiens
Source: Harmonizome dataset Achilles Cell Line Gene Essentiality Profiles
Set type: cell line
Association: gene-cell line associations by sensitivity of cell line to gene knockdown
Measurement: relative cell proliferation

Increased fitness (222):
IGF1 MKRN1 ZNF493 AGBL2 ATP8B1 ZNF737 SMS WIF1 BAG4 MBNL1 DCTN4 ZNF600 PDF ZNF43 SATL1 FGF3 SPINK6 WNT1 SERPINB12 ZNF254 QKI ZNF253 PDILT ZNF92 NUP58
ABO ZEB2 PEX11B ZNF729 FGFR3 GABBR2 MAPK13 HSD17B1 MBL2 GLRX2 SHOX2 ZC3HC1 PLA2G6 ZNF93 IFT54 CDKL1 SPEN ABR FBN2 GNA11 ZNF681 PGM3 NDUFAB1 PAWR INHBC
SLC6A18 ZNF676 HTR6 RIPK1 TSLP GABRR3 SOHLH1 RNPEP SLC12A5 TAS2R4 PPFIA3 TBL1XR1 NCBP3 CPAP NANP NDUFA2 ADAM22 B3GAT3 GAL3ST4 ELP1 RXRB SLC16A4 GPR15 ARF4 KRT6A
IARS2 DMRT3 VPREB1 HTR7 TATDN2 RARS1 F2RL1 IL2RB CIITA PLAAT1 MTM1 DRC8 TLR6 TRIB3 P2RX4 UGT1A1 GZMH SLC18A2 CHEK2 PLCB3 PHF5A AADAC A2ML1 TMED7 TNFRSF10D
ZNF141 EBF1 SIM2 ADAMTS13 ARHGEF2 RBBP7 HDGFL3 IL7R CCR8 AKNA HYAL1 DHRS4L2 EXOSC8 ENPP3 FCGR2B RAN BMP6 DCP1B ADGRD1 CIRSR RPP38 PGK2 MRGPRD OGFR THBS1
SPDEF KHDRBS2 ST13 LGSN IL31RA STX1B ATP10A KRT6C TPM2 TMEM14A SLC35B4 IRF8 RNF34 PPP3CA AFF4 ZNF407 SRSF7 ANAPC16 PPP2R3A ATM ZNF329 ID4 ZNF362 MFHAS1 ENTPD3
NAPG H3-4 ZNF37A RAB28 MTHFD1L MMP28 IFNGR1 PTPN12 ADAM28 TXN KPNA3 BUB1 FCGR2A PRB4 NUP54 FUS GIPR ACTR3B CPA1 IL10RB DGCR2 ATP6V1G2 H2BW2 EFHD1 DHX8
SDR9C7 PGF SENP5 DLX6 POU3F4 DHRS4L1 RBM5 MAP3K13 SRPK1 USP10 COX7C GH2 CTRL TRNT1 PRMT1 SDHD ALG13 CCKBR MICAL3 LPAR1 HOXC5 HDAC8 PCDHB14 HMGCS2 PAX8
ICOS HS6ST1 IDH3B CHUK TPO HTR1E ZNF77 ASNS PPME1 GJA4 ASF1B ADAMTS6 SLC9A8 EED GJA9-MYCBP PRAG1 BCAR3 UBTF XAB2 SP3 POLM DLG2

Decreased fitness (207):
CENPN, H3C7, HSDL2, SRPRB, EIF4G1, OR1S1, ATP6V1D, TRIP6, AIPL1, ADGRE2, YES1, ARID1A, SPOCK3, PCDH11Y, ZKSCAN4, RGSL1, GBX1, CD8B, HNRNPA2B1, IQGAP1, RHAG, DCHS1, QSOX1, GUCY1A2, TRPM5,
EGR1, SSBP2, SLC6A20, BCORL1, CLSTN2, SLC35E4, PLXNC1, EMP2, MMP15, AGPAT5, RAB10, SKA2, RASGRP2, ZNF81, SLC25A15, GATA6, ZNF273, MECP2, TLR4, PDE12, AFP, ABCA7, RAP2A, FCER1A, ACP7,
TUBD1, HOXC10, IRF4, FOXR1, M6PR, FERMT1, NAA25, RHD, S1PR3, MIF, RXFP4, DPM2, WDR33, TRIM33, SLC25A3, EHHADH, YWHAB, FBP2, ZNF793, RPS15A, GADD45G, INKA2, TGFBR2, CAPN11, UCK2,
MLEC, STAT6, BCL9L, RABIF, CALB1, HSDL1, NDUFA8, NAA20, EIF2D, RNASET2, HPGDS, TFCP2L1, SEC22C, TSC1, FZD4, MAP2K6, MMP23A, MPG, KRT1, SLC16A6, EPHA5, COPB2, TRIM60, OR2T4, SENP8,
SLC35E1, CLEC4F, PCDH11X, EHMT2, IRF2BP2, SIRT7, TBC1D8B, PDCD6IP, ZMIZ1, ADRB3, PPFIA1, HSPA2, VPS13B, IDH1, CPLANE2, RBM15, TIMM8A, GDPD2, SCARF1, EAF2, HBG1, RNASE6, LTB, AMDHD1, SCRT1,
GSTP1, DOCK5, IGF1R, APBB1, P2RX7, MMP23B, OPA3, MEX3D, RFC1, SENP3-EIF4A1, MAN2B2, RORA, KRT17, IRS2, MS4A14, CST3, SLC7A1, EIF4A1, ERCC2, ZNF117, IRF1, KCNH8, AFF1, SEPHS1, PDE6G,
KLK8, NMNAT3, ACSL6, PPARD, TAF3, LYN, GH1, PCSK4, ZNF835, RAB35, IMPDH2, EXOSC2, AQP3, SLX9, DRD4, SHLD2, HHAT, KCNA1, CYP2B6, ADCY2, TBX3, CTNNB1, MXD4, LAMP1, RAB23,
GNS, STRN3, STX4, PCDHGA5, TP53RK, SREBF1, RUNDC3A, HSPA8, MED13L, IFNK, GVINP1, PDE6A, PFN4, GPR22, OR1S2, ECH1, DCTN1, QRSL1, UBE3B, OCRL, MEF2C, PLXNB2, GHSR, PNPLA8, UBAP2,
ESPL1, NRF1, DSG1, MED12, FGF8, P2RX2, DPF2

Set: LS513
disease: colorectal carcinoma (Cell Line Ontology, CLO_0007407)
